Organism: Rattus norvegicus
Source: Alliance of Genome Resources disease annotations
Evidence codes: IEA electronic annotation

Associated genes (1):
- Cst6 (cystatin E/M): implicated via orthology, IEA based on CST6 (Hsa)

Disease: ectodermal dysplasia 15
An ectodermal dysplasia characterized by onset in early childhood of hypotrichosis and absence of sweating except with extreme exercise that has material basis in homozygous or compound heterozygous mutation in the CST6 gene on chromosome 11q13.1.
Identifier: DOID:0111651
Synonyms: ECTD15; Ectodermal Dysplasia 15, Hypohidrotic/Hair Type
Parent terms: is a autosomal recessive disease; is a hypohidrotic ectodermal dysplasia
